Cell type: Hindgut cell, Endoderm
Species: Mus musculus
Database: CellMarker 2.0
Papers: Single-cell patterning and axis characterization in the murine and human definitive endoderm. Cell research 2020 (PMID 33106598)
Tissue: Endoderm
Condition: normal

Marker genes (2):
- Cdx2 (caudal type homeobox 2): experiment (PMID 33106598)
- Wnt5b (WNT family member 5B): experiment (PMID 33106598)
